# nervous system disease

Organism: Rattus norvegicus
Source: Rat Genome Database disease ontology annotations
Further genes annotated only to more specific terms: 11698
Evidence codes: ISO sequence orthology

A disease of anatomical entity that is located in the central nervous system or located in the peripheral nervous system.

Genes annotated directly (52):
- Gusb (glucuronidase, beta): ISO from CTD PMID:7073948
- Shmt1 (serine hydroxymethyltransferase 1): ISO from CTD PMID:21064136
- Abcc2 (ATP binding cassette subfamily C member 2): ISO from CTD PMID:21064136
- Mthfr (methylenetetrahydrofolate reductase): ISO from CTD PMID:21064136
- Arfgap1 (ARF GTPase activating protein 1): ISO from CTD PMID:20805988
- Neurod1 (neuronal differentiation 1): ISO from CTD PMID:23203475
- Ascl1 (achaete-scute family bHLH transcription factor 1): ISO from CTD PMID:23203475
- Tnf (tumor necrosis factor): ISO from CTD PMID:14999072
- Slc19a1 (solute carrier family 19 member 1): ISO from CTD PMID:21064136
- Penk (proenkephalin): ISO from CTD PMID:12030189
- Atf3 (activating transcription factor 3): ISO from CTD PMID:18701217
- Nfatc2 (nuclear factor of activated T-cells 2): ISO from CTD PMID:21245421
- Dpyd (dihydropyrimidine dehydrogenase): ISO from CTD PMID:16435204
- Dhfr (dihydrofolate reductase): ISO from CTD PMID:21064136
- Slc2a1 (solute carrier family 2 member 1): ISO from CTD PMID:23452774
- Ngf (nerve growth factor): ISO from CTD PMID:15093677
- Scn8a (sodium voltage-gated channel alpha subunit 8): ISO from CTD PMID:15170223
- Ttpa (alpha tocopherol transfer protein): ISO from CTD PMID:11752462
- Notch1 (notch receptor 1): ISO from CTD PMID:23203475
- Gfap (glial fibrillary acidic protein): ISO from CTD PMID:10773198
- Ache (acetylcholinesterase): ISO from CTD PMID:22240983
- Prodh1 (proline dehydrogenase 1): ISO from CTD PMID:17412540
- En1 (engrailed homeobox 1): ISO from CTD PMID:21892157
- Pnpla6 (patatin like domain 6, lysophospholipase): ISO from CTD PMID:8211998
- Slc6a3 (solute carrier family 6 member 3): ISO from CTD PMID:12890883
- Chrna4 (cholinergic receptor nicotinic alpha 4 subunit): ISO from CTD PMID:20805988
- Nos1 (nitric oxide synthase 1): ISO from CTD PMID:9495865
- Nod1 (nucleotide-binding oligomerization domain containing 1): ISO from CTD PMID:11158245
- Mtrr (5-methyltetrahydrofolate-homocysteine methyltransferase reductase): ISO from CTD PMID:21064136
- Ttc19 (tetratricopeptide repeat domain 19): ISO from CTD PMID:21278747
- Csf3 (colony stimulating factor 3): ISO from CTD PMID:17047649
- Tyms (thymidylate synthetase): ISO from CTD PMID:21064136
- Sod1 (superoxide dismutase 1): ISO from CTD PMID:11158245
- Adrb2 (adrenoceptor beta 2): ISO from CTD PMID:21245421
- Hes5 (hes family bHLH transcription factor 5): ISO from CTD PMID:23203475
- Cyp2c79 (cytochrome P450, family 2, subfamily c, polypeptide 79): ISO from CTD PMID:21245421
- Casp9 (caspase 9): ISO from CTD PMID:11150333
- Abcb1a (ATP binding cassette subfamily B member 1A): ISO from CTD PMID:17015054
- Foxg1 (forkhead box G1): ISO from CTD PMID:23203475
- Fos (Fos proto-oncogene, AP-1 transcription factor subunit): ISO from CTD PMID:12890883
- Casp3 (caspase 3): ISO from CTD PMID:12196588
- Kcnq2 (potassium voltage-gated channel subfamily Q member 2): ISO from CTD PMID:20805988
- Tp53 (tumor protein p53): ISO from CTD PMID:9369336
- Slc18a2 (solute carrier family 18 member A2): ISO from CTD PMID:12890883
- Slc10a2 (solute carrier family 10 member 2): ISO from CTD PMID:21245421
- Selenop (selenoprotein P): ISO from CTD PMID:14704310
- Abcg2 (ATP binding cassette subfamily G member 2): ISO from CTD PMID:21064136
- Serpine1 (serpin family E member 1): ISO from CTD PMID:21245421
- Id3 (inhibitor of DNA binding 3): ISO from CTD PMID:21245421
- Bdnf (brain-derived neurotrophic factor): ISO from CTD PMID:22240983
- Ptgs2 (prostaglandin-endoperoxide synthase 2): ISO from CTD PMID:10698006
- Camkk1 (calcium/calmodulin-dependent protein kinase kinase 1): ISO from CTD PMID:21245421

Identifier: DOID:863
Synonyms: nervous system diseases; nervous system disorder; nervous system disorders; neurological disorder; neurological disorders; neurologic disorder
Parent terms: is a disease of anatomical entity
Child terms with annotated genes: sensory system disease (9807); alpha-methylacyl-CoA racemase deficiency (1); Norrie disease (3); intestinal pseudo-obstruction (26); neurodegenerative disease (2445); congenital nervous system abnormality (898); central nervous system disease (7025); toxic encephalopathy (212); autoimmune disease of the nervous system (381); peripheral nervous system disease (2623); herpes zoster (5); Neurocutaneous Syndromes (68); BILIARY, RENAL, NEUROLOGIC, AND SKELETAL SYNDROME (1); Nerve Injuries (47); Neurologic Manifestations (10358); Chronobiology Disorders (24); Congenital Cataracts, Facial Dysmorphism, and Neuropathy (2); Nervous System Trauma (617); Infantile-Onset Multisystem Neurologic, Endocrine, and Pancreatic Disease (2); Nervous System Malformations (1478); Nervous System Neoplasms (2739); Polyglucosan Body Disease, Adult Form (1); LETM1-ASSOCIATED CLINICAL SPECTRUM WITH PREDOMINANT NERVOUS SYSTEM INVOLVEMENT (1)
